# GGT1

Organism: Homo sapiens
Source: Harmonizome dataset Pathway Commons Protein-Protein Interactions
Set type: interacting protein
Association: protein-protein associations from low-throughput or high-throughput protein-protein interaction data
Measurement: association by data aggregation

gamma-glutamyltransferase 1. The enzyme encoded by this gene is a type I gamma-glutamyltransferase that catalyzes the transfer of the glutamyl moiety of glutathione to a variety of amino acids and dipeptide acceptors. The enzyme is composed of a heavy chain and a light chain, which are derived from a single precursor protein. It is expressed in tissues involved in absorption and secretion and may contribute to the etiology of diabetes and other metabolic disorders. Multiple alternatively spliced variants have been identified. There are a number of related genes present on chromosomes 20 and 22, and putative pseudogenes for this gene on chromosomes 2, 13, and 22. [provided by RefSeq, Jan 2014] (NCBI Entrez Gene Database, 2678)

Genes (5):
- CD53 (CD53 molecule)
- CD81 (CD81 molecule)
- CD82 (CD82 molecule)
- KCNMA1 (potassium calcium-activated channel subfamily M alpha 1)
- NAMPT (nicotinamide phosphoribosyltransferase)

Link: http://www.ncbi.nlm.nih.gov/gene/2678
